Organism: Homo sapiens
Source: DISEASES (Jensen lab), experiments channel; confidence from 1 to 5
Further genes annotated only to more specific terms: 375

Genes annotated directly: confidence 2, TIGA (9):
BDNF FTO LGR4 LIN7C MC4R NEGR1 RPGRIP1L TFAP2B TFAP2D

Genes annotated directly: confidence 1, TIGA (46):
- ADCY3 (adenylate cyclase 3)
- ATP2A1 (ATPase sarcoplasmic/endoplasmic reticulum Ca2+ transporting 1)
- ATXN2L (ataxin 2 like)
- CCR1 (C-C motif chemokine receptor 1)
- CCR3 (C-C motif chemokine receptor 3)
- CD19 (CD19 molecule)
- CENPO (centromere protein O)
- DNAJC27 (DnaJ heat shock protein family (Hsp40) member C27)
- DNAJC6 (DnaJ heat shock protein family (Hsp40) member C6)
- FAM167A (family with sequence similarity 167 member A)
- GAL3ST3 (galactose-3-O-sulfotransferase 3)
- HOXB1 (homeobox B1)
- HOXB2 (homeobox B2)
- HOXB3 (homeobox B3)
- HOXB4 (homeobox B4)
- HOXB5 (homeobox B5)
- HOXB6 (homeobox B6)
- HOXB7 (homeobox B7)
- HOXB8 (homeobox B8)
- HOXB9 (homeobox B9)
- KCNMA1 (potassium calcium-activated channel subfamily M alpha 1)
- KLC2 (kinesin light chain 2)
- KLHL32 (kelch like family member 32)
- LAT (linker for activation of T cells)
- LEPR (leptin receptor)
- LEPROT (leptin receptor overlapping transcript)
- LYPLAL1 (lysophospholipase like 1)
- MAF (MAF bZIP transcription factor)
- MMS22L (MMS22 like, DNA repair protein)
- MTMR9 (myotubularin related protein 9)
- NALF1 (NALCN channel auxiliary factor 1)
- NCOA1 (nuclear receptor coactivator 1)
- NFATC2IP (nuclear factor of activated T cells 2 interacting protein)
- NYAP2 (neuronal tyrosine-phosphorylated phosphoinositide-3-kinase adaptor 2)
- PACS1 (phosphofurin acidic cluster sorting protein 1)
- PRKCH (protein kinase C eta)
- PTRHD1 (peptidyl-tRNA hydrolase domain containing 1)
- RABEP2 (rabaptin, RAB GTPase binding effector protein 2)
- SF3B2 (splicing factor 3b subunit 2)
- SH2B1 (SH2B adaptor protein 1)
- SLC35G5 (solute carrier family 35 member G5)
- SPNS1 (SPNS lysolipid transporter 1, lysophospholipid)
- TMEM18 (transmembrane protein 18)
- TNKS (tankyrase)
- TTC39B (tetratricopeptide repeat domain 39B)
- TUFM (Tu translation elongation factor, mitochondrial)

Term: obesity
An overnutrition that is characterized by excess body fat, traditionally defined as an elevated ratio of weight to height (specifically 30 kilograms per meter squared), has material basis in a multifactorial etiology related to excess nutrition intake, decreased caloric utilization, and genetic susceptibility, and possibly medications and certain disorders of metabolism, endocrine function, and mental illness.
Identifier: DOID:9970
Synonyms: obesity disorder
Parent terms: is a overnutrition; is a Overweight
Child terms with annotated genes: Abdominal Obesity (381)
